NEFH (Homo sapiens): relations recorded in MSigDB transcription factor motif sets

NEFH has its expression controlled by ESR1; JUN; MAZ; MYOD1; NFE2; REST; SP1; TCF3.